MiRTarBase microRNA Targets
Organism: Homo sapiens
Source: Harmonizome
Target genes of microRNAs from published experiments

AFF1, CDKN1B, EGFR, KMT2A (hsa-miR-128b)
CDKN1A, EFTUD2, EIF2S2, PDPN, SNRPD3 (hsa-miR-363-3p)
MYCN (hsa-miR-202-3p)
TMF1 (hsa-miR-4324)
CTNNB1, MAP2K1, VEGFC (hsa-miR-1826)
H3C15, TMEM69 (hsa-miR-1915-3p)
MRPL16 (hsa-miR-3622a-3p)
CD274 (hsa-miR-513a-5p)
RAP1B (hsa-miR-518b)
PDCD11 (hsa-miR-4286)
EIF4B, PRODH, SPEN (hsa-miR-23b-5p)
SNX1 (hsa-miR-95-3p)
NOL11 (hsa-miR-4323)
H2BC5 (hsa-miR-3140-3p)
CPZ, GPT2, MKI67, SEC31A (hsa-miR-1909-5p)
CDKN1A (hsa-miR-654-3p)
CDKN1A, ELAVL1 (hsa-miR-519b-3p)
YWHAG (hsa-miR-132-5p)
IGLON5, MKRN1, USP31 (hsa-miR-574-3p)
CD63, HSP90AA1, RPS2 (hsa-miR-3943)
CAPZB, MT-CO2, TUBA1B (hsa-miR-3934-5p)
CRK (hsa-miR-129-1-3p)
PLA2G4F (hsa-miR-2116-3p)
APP, CD44 (hsa-miR-520c-3p)
PTPN11 (hsa-miR-489-3p)
RPL7L1 (hsa-miR-3065-5p)
CHD2, FBXW11, HNRNPK, SF3A1 (hsa-miR-450a-5p)
CEP152, IL5, MINPP1, TNKS2, USP25 (hsa-miR-454-5p)
CDKN1A, LCP1, PFKP (hsa-miR-520a-3p)
CPT1A, HMGA2, MAP3K8, NF1 (hsa-miR-370-3p)
